Relations of Homo sapiens PLEKHA1 in curated interaction databases, through Pathway Commons

PLEKHA1 interacts with AFDN (BioGRID) [PMID 34079125]; ALK (IntAct/BioGRID) [PMID 35384245]; ARF6 (BioGRID) [PMID 34079125]; ATG9A (BioGRID) [PMID 34369648]; AXL (IntAct/BioGRID) [PMID 35384245]; C11orf52 (BioGRID) [PMID 34079125]; CAV1 (BioGRID) [PMID 34079125]; CDC42 (BioGRID) [PMID 31871319]; CDH1 (BioGRID) [PMID 25468996]; CEP19 (IntAct/BioGRID) [PMID 26638075]; CLDN14 (IntAct/BioGRID) [PMID 27107012]; CRKL (IntAct/BioGRID) [PMID 18654987]; CXADR (BioGRID) [PMID 34079125]; DIRAS3 (BioGRID) [PMID 34079125]; DNAJC5 (BioGRID) [PMID 33957083]; DOCK7 (BioGRID) [PMID 35271311]; EBAG9 (BioGRID) [PMID 34079125]; EGFR (IntAct/BioGRID) [PMID 35384245]; ELAVL1 (BioGRID) [PMID 19322201]; EPB41L4A (BioGRID) [PMID 34079125]; EPHA4 (IntAct/BioGRID) [PMID 35384245]; EPHA5 (IntAct/BioGRID) [PMID 35384245]; EPHA7 (IntAct/BioGRID) [PMID 35384245]; EPHB2 (IntAct/BioGRID) [PMID 35384245]; EPHB6 (IntAct/BioGRID) [PMID 35384245].
PLEKHA1 interacts with EZR (IntAct/BioGRID) [PMID 29568061]; FAM131B (BioGRID) [PMID 33961781]; FBXO7 (BioGRID) [PMID 27503909]; FGFR1 (IntAct/BioGRID) [PMID 35384245]; FGFR4 (IntAct/BioGRID) [PMID 35384245]; FLOT1 (BioGRID) [PMID 34079125]; GJA1 (BioGRID) [PMID 34079125]; GJD3 (BioGRID) [PMID 34079125]; IGF1R (IntAct/BioGRID) [PMID 35384245]; INS (BioGRID) [PMID 32457219]; INSR (IntAct/BioGRID) [PMID 35384245]; KRAS (BioGRID) [PMID 30639242, 34079125]; LAMP1 (IntAct/BioGRID) [PMID 29568061, 34079125]; LAMP2 (BioGRID) [PMID 34079125]; LAMTOR1 (BioGRID) [PMID 34079125]; LATS1 (BioGRID) [PMID 34079125]; LATS2 (BioGRID) [PMID 24255178]; LRRC61 (BioGRID) [PMID 33961781]; LYN (BioGRID) [PMID 34079125]; MARCKS (BioGRID) [PMID 34079125]; MPDZ (IntAct/BioGRID/HPRD) [PMID 11802782, 14516276]; MSL3 (IntAct/BioGRID) [PMID 28514442, 33961781]; NRAS (BioGRID) [PMID 30639242]; NTRK1 (IntAct/BioGRID) [PMID 35384245]; NTRK3 (IntAct/BioGRID) [PMID 35384245].
PLEKHA1 interacts with OCLN (BioGRID) [PMID 34079125]; PARD3 (BioGRID) [PMID 34079125]; PBX2 (IntAct/BioGRID) [PMID 28514442, 33961781]; PKHD1 (BioGRID) [PMID 34079125]; PLEKHA2 (BioGRID) [PMID 11802782]; PLEKHA4 (BioGRID) [PMID 31091453]; PPP1R15A (IntAct/BioGRID) [PMID 28514442, 33961781]; PRKN (BioGRID) [PMID 35256949]; PTEN (IntAct/BioGRID) [PMID 27880917]; PTPN13 (IntAct/BioGRID/HPRD) [PMID 14516276, 27880917]; RAB11A (BioGRID) [PMID 34079125]; RAB35 (BioGRID) [PMID 34079125]; RAB4A (BioGRID) [PMID 34079125]; RAB5A (BioGRID) [PMID 34079125]; RAB7A (BioGRID) [PMID 34432599]; RAB9A (BioGRID) [PMID 34079125]; RAC1 (BioGRID) [PMID 31871319]; RAC3 (BioGRID) [PMID 31871319]; RHOA (BioGRID) [PMID 31871319]; RHOB (BioGRID) [PMID 31871319, 34079125]; RHOC (BioGRID) [PMID 31871319]; RHOD (BioGRID) [PMID 31871319]; RHOF (BioGRID) [PMID 31871319]; RHOG (BioGRID) [PMID 31871319]; RHOH (BioGRID) [PMID 31871319].
PLEKHA1 interacts with RHOJ (BioGRID) [PMID 31871319]; RHOQ (BioGRID) [PMID 31871319]; RHOU (BioGRID) [PMID 31871319]; RHOV (BioGRID) [PMID 31871319]; RND2 (BioGRID) [PMID 31871319]; RND3 (BioGRID) [PMID 31871319]; RNF43 (BioGRID) [PMID 34702444]; ROR2 (IntAct/BioGRID) [PMID 35384245]; SCLT1 (IntAct/BioGRID) [PMID 26638075]; SFN (IntAct/BioGRID) [PMID 36931259]; SH3BP4 (IntAct/BioGRID) [PMID 18654987]; SNTG1 (BioGRID) [PMID 15485858]; STX4 (BioGRID) [PMID 34079125]; STX6 (BioGRID) [PMID 34079125]; STX7 (BioGRID) [PMID 34079125]; STYK1 (IntAct/BioGRID) [PMID 35384245]; TGOLN2 (IntAct/BioGRID) [PMID 29568061]; TMEM17 (IntAct/BioGRID) [PMID 26638075]; WDR45B (IntAct/BioGRID) [PMID 28514442, 33961781]; YWHAB (IntAct/BioGRID) [PMID 36931259]; YWHAE (IntAct/BioGRID) [PMID 36931259]; YWHAG (IntAct/BioGRID) [PMID 36931259]; YWHAH (IntAct/BioGRID) [PMID 36931259]; YWHAQ (IntAct/BioGRID) [PMID 36931259]; YWHAZ (IntAct/BioGRID) [PMID 36931259].
PLEKHA1 interacts with ZFPL1 (BioGRID) [PMID 34079125]; ZNF610 (BioGRID) [PMID 33961781]; ZRANB1 (BioGRID) [PMID 35944360].